# pancuronium

Organism: Homo sapiens
Source: Probes & Drugs

Targets (15):
- CHRM2 (cholinergic receptor muscarinic 2): antagonist
- KCNN2 (potassium calcium-activated channel subfamily N member 2): cellular pActivity 5.17
- CHRNA2 (cholinergic receptor nicotinic alpha 2 subunit): antagonist
- RAD52 (RAD52 DNA repair protein): biochemical pActivity 5.08
- MTOR (mechanistic target of rapamycin kinase): cellular pActivity 6.68
- KCNH2 (potassium voltage-gated channel subfamily H member 2): biochemical pActivity 5.9
- LMNA (lamin A/C): biochemical pActivity 6.85
- CHRNA1 (cholinergic receptor nicotinic alpha 1 subunit): antagonist; drug target
- KCNN3 (potassium calcium-activated channel subfamily N member 3): cellular pActivity 5.17
- KCNN1 (potassium calcium-activated channel subfamily N member 1): cellular pActivity 5.17
- CHRNB1 (cholinergic receptor nicotinic beta 1 subunit): antagonist; drug target
- CHRNE (cholinergic receptor nicotinic epsilon subunit): antagonist; drug target
- CHRNG (cholinergic receptor nicotinic gamma subunit): antagonist; drug target
- CHRM3 (cholinergic receptor muscarinic 3): antagonist
- CHRND (cholinergic receptor nicotinic delta subunit): antagonist; drug target
